flap-structured DNA binding
Candida parapsilosis CDC317, Gene Ontology annotations

Binding to a flap structure in DNA. A DNA flap structure is one in which a single-stranded length of DNA or RNA protrudes from a double-stranded DNA molecule.

Identifier: GO:0070336
Parent terms: is a DNA binding
Aspect: molecular function
Evidence codes: IEA electronic annotation

Genes annotated directly (1):
- PIF1 (DNA helicase): enables, IEA
